Organism: Mus musculus
Source: Enrichr library MGI Mammalian Phenotype Level 4 2024
Set type: genes associated with a phenotype
Resource: http://www.informatics.jax.org/

Genes (82):
Ndp, Kcnma1, Cldn11, Msrb3, Espn, Smpx, Tmc1, CMAHP, Gjb6, Synj2, Atp2b2, Cacna1d, Thrb, Myo7a, Usp53, Tmem63b, Tprn, Tmprss3, Mir96, Kcnj10, Gata3, Adgrv1, Psap, Myo6, Celsr1,
Apoe, Slc26a5, Gabrb2, Gpx1, Fzd4, Polg, Cldn14, Pax8, Cobl, Map3k1, Tub, Slc12a7, Atoh1, Alg10, Scarb2, Gfi1, Ocm, Gabra5, Pou1f1, Slc4a7, Grid1, Hgf, Fscn2, Barhl1, Ush1c,
Ildr1, Pcdh15, S1pr2, Cldn9, Cdh23, Cdc14a, Marveld2, Whrn, Ercc8, Tmtc4, Myo3a, Kcnq4, Ap1g1, Clic5, Kcnq1, Gabrb3, Cdkn2d, Sod1, Ppip5k2, Atp8b1, Wfs1, Syne4, Slc12a6, Pou3f4, Pou4f3,
Ercc6, Ush1g, Slc26a4, Sun1, Lhfpl5, Casp3, Slc19a2

Gene list: Cochlear Outer Hair Cell Degeneration MP:0004404
